microRNA set: excitatory synapse
Species: Mus musculus
Database: miEAA, miRPathDB GO Cellular component mature

microRNAs (2):
- mmu-miR-3964
- mmu-miR-142a-5p
